# hyphal growth

Organism: Candida tropicalis MYA-3404
Source: Gene Ontology annotations
Aspect: biological process
Evidence codes: IEA electronic annotation

Growth of fungi as threadlike, tubular structures that may contain multiple nuclei and may or may not be divided internally by septa, or cross-walls.

Genes annotated directly: acts upstream of or within, IEA (93):
- RAX2 (Rax2p)
- SMT3 (SUMO family protein)
- MDM10 (Mdm10p)
- MED20 (Med20p)
- BRE1 (E3 ubiquitin-protein ligase)
- MNS1 (mannosyl-oligosaccharide 1,2-alpha-mannosidase)
- CHS3 (chitin synthase)
- PMR1 (Ca(2+)/Mn(2+)-transporting P-type ATPase)
- ADH1 (Adh1p)
- BUD6 (Bud6p)
- SEC9 (Sec9p)
- GYP1 (Gyp1p)
- CMP1 (calcineurin catalytic subunit A)
- DAL81 (Dal81p)
- RAD9 (chromatin-binding protein)
- FLO8 (Flo8p)
- PFY1 (profilin)
- NAP1 (histone chaperone)
- RIX7 (putative AAA family ATPase)
- BEM1 (phosphatidylinositol-3-phosphate-binding protein)
- CNB1 (calcineurin regulatory subunit B)
- CTRG_05220 (uncharacterized protein)
- HXK1 (hexokinase 1)
- NDT80 (transcription factor)
- CTRG_00551 (uncharacterized protein)
- SAC1 (phosphatidylinositol-3-phosphatase)
- VRG4 (GDP-mannose transporter)
- CRZ1 (DNA-binding transcription factor)
- CTRG_00131 (glycosylphosphatidylinositol-alpha 1,4 mannosyltransferase I)
- SLA2 (Sla2p)
- TOP1 (DNA topoisomerase 1)
- SLA1 (cytoskeletal protein-binding protein)
- STP2 (Stp2p)
- CTRG_04850 (ERMES complex subunit)
- HPC2 (Hpc2p)
- CTRG_02089 (ubiquitin-specific protease)
- TPK1 (cAMP-dependent protein kinase catalytic subunit TPK1)
- HIR1 (Hir1p)
- CTRG_03455 (uncharacterized protein)
- VPS51 (Vps51p)
- CTRG_03786 (uncharacterized protein)
- RDI1 (Rdi1p)
- CDC28 (cyclin-dependent serine/threonine-protein kinase)
- CTRG_03808 (uncharacterized protein)
- MOB2 (Mob2p)
- SLR1 (Slr1p)
- CCN1 (Ccn1p)
- CAS5 (Cas5p)
- BUD2 (Bud2p)
- CTRG_01231 (epsin)
- DBF2 (serine/threonine-protein kinase)
- CTRG_00085 (ERMES complex subunit)
- ABG1 (Abg1p)
- CDC42 (Rho family GTPase)
- CDC10 (septin)
- VAC8 (protein anchor)
- SEC15 (Rab GTPase-binding exocyst subunit)
- DHH1 (DExD/H-box ATP-dependent RNA helicase)
- GFA1 (glutamine--fructose-6-phosphate transaminase (isomerizing))
- CTRG_05585 (uncharacterized protein)
- MID1 (Mid1p)
- CFL11 (Cfl11p)
- NBP2 (Nbp2p)
- GDT1 (putative ribosome biosynthesis protein)
- BNI1 (formin)
- SPA2 (Spa2p)
- RVS167 (amphiphysin)
- YCK2 (serine/threonine protein kinase)
- VPS4 (AAA family ATPase)
- SEC2 (guanine nucleotide exchange factor)
- CLN3 (cyclin)
- CDC11 (septin)
- HAC1 (transcription factor)
- TAF14 (TATA-binding protein-associated factor)
- CTRG_05983 (uncharacterized protein)
- PHO84 (phosphate transporter)
- SSO2 (syntaxin)
- CDC14 (phosphoprotein phosphatase)
- RGA2 (Rga2p)
- MDM34 (ERMES complex subunit)
- SEP7 (septin)
- ACT1 (actin)
- VAM3 (SNAP receptor)
- CCH1 (Cch1p)
- CTRG_02952 (uncharacterized protein)
- CPP1 (tyrosine/serine/threonine protein phosphatase)
- SAC6 (fimbrin)
- SRB9 (Srb9p)
- BUB2 (Bub2p)
- ECM7 (Ecm7p)
- RSR1 (Ras family GTPase)
- RHO3 (Rho family GTPase)
- BEM3 (Bem3p)

Identifier: GO:0030448
Synonyms: formation of symbiont invasive hypha in host; formation of symbiont invasive hypha within host; formation of symbiont invasive hypha within host during symbiotic interaction; invasive hyphal growth; symbiont invasive hypha formation within host
Parent terms: is a filamentous growth
